Organism: Homo sapiens
Source: Enrichr library Pfam InterPro Domains
Set type: genes whose proteins contain a domain or belong to a family
Resource: ftp://ftp.ebi.ac.uk/pub/databases/interpro/

Genes (15):
- ADH1A (alcohol dehydrogenase 1A (class I), alpha polypeptide)
- ADH1B (alcohol dehydrogenase 1B (class I), beta polypeptide)
- ADH1C (alcohol dehydrogenase 1C (class I), gamma polypeptide)
- ADH4 (alcohol dehydrogenase 4 (class II), pi polypeptide)
- ADH5 (alcohol dehydrogenase 5 (class III), chi polypeptide)
- ADH6 (alcohol dehydrogenase 6 (class V))
- CRYZ (crystallin zeta)
- CRYZL1 (crystallin zeta like 1)
- IPR013154
- PTGR3 (prostaglandin reductase 3)
- RTN4IP1 (reticulon 4 interacting protein 1)
- SORD (sorbitol dehydrogenase)
- TP53I3 (tumor protein p53 inducible protein 3)
- VAT1 (vesicle amine transport 1)
- VAT1L (vesicle amine transport 1 like)

Set: ADH N
